mmu-miR-669g
Mus musculus, Enrichr library TargetScan microRNA 2017

Set type: predicted targets of a microRNA
Resource: http://www.targetscan.org/

Genes (1410):
Aadacl3, Aard, Abca1, Abca3, Abca5, Dcc, Abcd2, Abcg1, Abhd2, Abi1, Abr, Acaca, Acadsb, Ache, Ackr3, Acot13, Acp5, Acsl6, Actc1, Adam12, Adam18, Adam22, Adamts3, Adamts5, Adamts6,
Adcy2, Adcy5, Adcy9, Adcyap1, Add3, Adgrf3, Adgrf5, Adgrl3, ADH1B, Adhfe1, Adk, Adora1, Adora3, Adprh, Adra2a, Afap1l2, Aff1, Aff2, Aff3, Aff4, Afg1l, Ago4, Agpat3, Agps, Ahnak2,
Aida, Akap5, AKR1B15, Akt3, Aldh3a2, Aldoc, Alg10, Alpk3, Amer1, Ammecr1, Ammecr1l, Ampd3, Ang, Angpt2, Ankle2, Ankmy1, Ankrd12, Ankrd13c, Ankrd23, Ankrd29, Ankrd34b, Ankrd44, Ankrd52, Antxr1, Ap1g1,
Ap3m1, Ap3s2, Ap4e1, Apbb2, AQP10, Aqp4, Arb2a, Areg, Arfgap3, Arhgap11a, Arhgap6, Arhgef2, Arhgef33, Arhgef40, Arhgef7, Arhgef9, Arid5b, Ark2c, ARL17A, Arl4a, Arl4c, Armcx1, Arpc1b, Arpp19, Arrdc4,
Asap1, Ascl4, Asph, Atad2b, Atg13, Atg5, Atp10b, Atp13a3, Atp1b1, Atp1b4, Atp2b4, Atp6v1a, Atp7b, Atp8b1, Atp8b3, Atp9a, Atxn7l1, AU040320, Azi2, B3galnt1, B3galt2, B3glct, B3gnt5, Bach2, Baiap2,
Baz2a, Bcl11a, Bend7, Bicd2, Bloc1s5, Bloc1s6, Bltp3a, Bmi1, Bmp3, Bmp8a, Bmx, Bnc2, Bpifb4, Bpnt2, Brcc3, Brd3, Brwd1, Bspry, Btbd2, Btf3l4, C10ORF10, C10ORF105, C11ORF87, C15ORF38-AP3S2, C15ORF52,
C15ORF62, C16ORF52, C17ORF67, C17ORF75, C19ORF44, C1galt1, C1ORF198, C1qtnf9, C20ORF194, C2ORF54, C5ORF15, C5ORF24, C6, C6ORF120, C7ORF31, C8ORF34, C9ORF47, Ca12, Ca2, Cables1, Cacna1b, Cacna1c, Cacna1e, Cacul1, Cadm2,
Cadps, Calml4, Caln1, Camk2b, Camk2g, Camkk1, Cand1, Capn5, Capstert, Casc3, Casp3, Castor1, Casz1, Catsperb, Ccdc141, Ccdc92, Ccdc97, Ccnd2, Ccnj, Ccny, Ccpg1, Ccr5, Cd200, Cd302, Cd3g,
Cd47, Cd69, Cd81, Cdc42bpa, Cdc50b, Cdh2, Cdh4, Cdk12, Cdk14, Cdk6, Cdr2l, Cdyl2, Celf2, Celf3, Cep350, Cep76, Cep83, Cep85l, Cerk, Cers2, Cert1, Cfap97, Cflar, Cftr, Chchd4,
Chd9, Chl1, Chm, Chml, Chn2, Cimap3, Cisd2, Clasp1, Clcc1, Clcn4, Clcn6, Cldn11, Cldn12, Cldn18, Cldn2, Cldn6, Clec12b, Clec18a, CLEC18B, CLEC18C, Clec3a, Clic4, Clpx, Clstn1, Cluh,
Cnga2, Cnnm1, Cnnm3, Cntln, Cntn3, Cntn4, Cntnap1, Cog1, Coil, Col12a1, Col1a1, Col8a1, COMMD3-BMI1, Copg2, Coq9, Coro7, Cpeb2, Cpne3, Cpsf6, Cpt1a, Crebbp, Crebrf, Crebzf, Crem, Crot,
Crtc1, Cry2, Csde1, Cse1l, Csf2rb, Csmd2, Csnk1d, Csnk1g2, Ctcfl, Ctdsp2, Ctnnb1, Ctnnd1, Ctsc, Cttnbp2, Cul5, Cutc, Cux1, Cxcl9, Cxcr2, CXORF36, CXORF40A, Cyb5r1, Cybrd1, Cylc2, Ahrr,
Cyp1b1, Cyp20a1, CYP2B6, D130043K22Rik, D630045J12Rik, Dag1, Dcaf12l1, Dcaf5, Dcaf8, Dclk1, Dcp1a, Dcun1d1, Dcun1d5, Dcx, Ddah1, Ddx5, Dennd1b, Dennd2c, Dennd6a, Desi1, Dido1, Dio2, Dip2b, Disc1, Dkc1,
Dkk2, Dlgap1, Dlgap4, Dmxl1, Dnah11, Dnaja2, Dnajb2, Dnajc3, Dock5, Dok6, Dph6, Dpp10, Dpp6, Dpy19l1, Dpysl2, Dpysl5, Dsg2, Dusp1, Dusp26, Dusp4, Dync1i2, Dyrk2, E2f3, Eaf1, Ebf1,
Ect2, Ect2l, Edc3, Edil3, Ednrb, Eef1a1, Efhd1, Efna3, Efnb1, Ehf, Eif1b, Eif2b1, EIF2S3, Elf2, Elf4, Elf5, Emc4, Emilin3, En2, Enah, Enam, Enc1, Enpep, Enpp6, Eogt,
Epb41l1, Epb41l4b, Epb41l5, Epgn, Epha7, Epha8, Epm2a, Eps8l2, Epx, Erbb4, Ereg, Erich5, Ermn, Erp29, Esco1, Ets1, Etv1, Evi5, Exd2, Exoc2, Exosc8, Exph5, Ext1, Fads1, Fam107a,
Fam117b, Fam120a, Fam120c, Fam124a, Fam135b, Fam167a, Fam169a, Fam170a, Fam234b, Fam32a, Fam76b, Fap, Fasl, Fat3, Fbxl3, Fbxo33, Fbxo40, Fbxo42, Fbxw7, Fcrl1, Ferry3, Fgd1, Fgf14, Fgfbp1, Fhip2b,
Filip1, Flrt2, Fmn1, Fmnl3, Fmo3, Fndc3b, Fnip2, Foxc1, FOXD4L3, FOXD4L6, Foxp2, Foxr2, Fpr2, Frem3, Frmd7, Frmpd4, Fundc2, Fut8, Fut9, Fxyd7, Fzd1, G2e3, Gab1, Gabra4, Gabrb2,
Gabrg2, Gabrp, Gadl1, Garin1a, Gas1, Gas7, Gata4, Gca, Gcnt1, Gdap2, Gde1, Gdf11, Gdi2, Gdnf, Gdpd1, Gfod1, Gid4, Gigyf1, Gins3, Git2, Gjb4, Gjc1, Glcci1, Glrb, Gnai3,
Gng4, Golm1, Gosr2, Gpam, Gpatch4, Gpcpd1, Gpd1l, Gpld1, Gpr158, Gpr37, Gpr37l1, Gpr88, Gprin1, Gpx8, Grem1, Gria1, Gria2, Gria3, Grik2, Grik3, Grin2a, Grin3a, Grina, Grip1, Grk3,
Grm1, Gsap, Gsk3b, Gspt1, Gss, Gtpbp1, Gypc, H3f3a, Hadhb, Hal, Hapln1, Hapln4, Haus3, Hcn3, Hdac4, Hdx, Hectd2, Hephl1, Herc2, Hey2, Higd1a, Hip1, Hipk1, Hipk2, Hivep2,
HLA-DOA, Hmg20a, Hmga2, Hmgcll1, Hmgcr, Hmgn2, Hnrnpa2b1, Hnrnph3, Hnrnpr, Hnrnpu, Homer1, Hook3, Hoxa3, Hoxc13, Hpcal4, Hsd11b2, Hsd3b1, Htr1f, Htt, Hyal4, Hycc1, Hycc2, Ifit1, Igf2bp1, Igfbp4,
Igsf10, Igsf11, Ikbkb, Ikzf2, Il17a, Il1a, Il33, Ildr1, Impa1, Impg2, Ina, Inhbb, Insyn2b, Ip6k3, Ippk, Iqgap1, Iqgap3, Iqsec2, Irf4, Irf6, Irgq, Irs2, Itch, Itga7, Itgam,
Itgb1, Itgb8, Itih4, Jade2, Jph1, Jph3, Kalrn, Kansl2, Kazn, Kcna1, Kcnab1, Kcnd2, Kcne1, Kcne4, Kcnip2, Kcnj2, Kcnk15, Kcnk6, Kcnma1, Kcnq1, Kcnq5, Kcns2, Kcns3, Kcnt2, Kcnv1,
Kctd12, Kctd4, Kctd7, Kdm7a, Khsrp, KIAA1147, KIAA1324L, KIAA1755, Kif15, Kif1c, Kif21b, Kif26a, Kif6, Sco1, Kitl, Klf12, Klhl2, Klhl20, Klhl24, Klhl30, Klhl4, Klhl5, Kncn, Kpna3, Kpna4,
Kras, Kri1, Krt86, Krtap10-10, Ksr2, L2hgdh, Lama3, Lasp1, Ldah, Lelp1, Lep, Lfng, Lgals8, Lgi1, Lgi2, Lgsn, Lhfpl3, Limch1, Lmo3, Lmtk2, Lonrf2, Lox, Lpar1, Lpcat1, Lpgat1,
Lpin1, Lrch1, Lrch2, Lrp8, Lrrc19, Lrrc4, Lrrc4b, Lrrc51, Lrrc55, Lrrc8a, Lrrc8e, Lrriq3, Lrrn1, Lrrtm3, Lrrtm4, Lsamp, Lurap1l, Ly6g5c, LY75-CD302, Ly9, Lynx1, Lzic, Mab21l1, Macrod2, Maged2,
Mamdc2, Maml3, Man1a2, Map2, Map2k7, Map3k13, Map3k2, Map3k3, Map3k9, Map4k4, Map9, Mapk1, Mapk12, Mapk15, Mapk4, Mapk6, Mapk9, Mapkapk3, Mapre1, Marchf1, Marchf2, Marchf3, Marchf9, Marcks, Marveld1,
Mast4, Mat2b, Mavs, Mbl2, Mblac2, Mbtd1, Mdga2, Mef2a, Mef2c, Mesp1, Met, Mettl9, Mex3a, Mfap3, Mfsd1, Mfsd6, Mgat4a, Mgll, Micos10, Mier3, Cblif, Mims2, Minar1, Mis18bp1, Mllt11,
Mllt3, Mmp16, Mmp2, Mms22l, Mob3b, Morf4l1, Morf4l2, Mospd1, Mpp7, Mpped2, Mras, MRFAP1L1, Mro, Mrps25, Mrtfa, MSANTD3-TMEFF1, Msrb2, Msrb3, Mstn, Mtch2, Mtdh, Mtf1, Mthfd2l, Mthfs, Mtmr2,
Mturn, Mtus2, Muc20, Mvb12b, Mxd3, Mxra7, Mycbp, Myl12a, Mylk4, Myo19, Myo6, Myocd, Myt1l, Mzt1, N4bp3, Naa15, Naa16, Naa30, Nab1, Naga, Nalf2, Nanos1, Napa, Napb, Nav3,
Ncaph2, Ncoa1, Ncoa7, Ndfip2, Ndufc2, Necap1, Nedd4, Nefl, Nek9, Neurod4, Neurog2, Nfam1, Nfasc, Nfat5, Nfia, Nfix, Nhs, Nipa1, Nipal3, Nipal4, Nmnat2, Nod2, Nodal, Nox3, Npat,
Nptn, Nptx1, Npy, Nr3c1, Nr4a2, Nr5a2, Nrcam, Nrep, Nrk, Nsd2, NT5C1B-RDH14, Nt5c3b, Nt5dc1, Nt5e, Ntn1, Ntrk2, Nudcd3, Nufip1, Nufip2, Nup210, Nwd1, Odc1, Ogn, Olfm1, Onecut2,
Opcml, Opn5, Oprk1, Or13a1, Osbpl3, Osbpl8, Otp, Otud3, Otulin, Otulinl, Oxsr1, Pacrgl, Pacsin1, Paip2b, Pamr1, Pappa, Paqr5, Paqr9, Pasd1, Pawr, Pcdh15, Pcdh9, Pcdhga11, Pcgf3, Pck1,
Pcmtd2, Pcsk5, Pde10a, Pde11a, Pde7a, Pdgfc, Pdgfd, Pdgfra, Pdia6, Pdilt, Pdk3, Pdk4, Pdlim1, Pdss2, Peli1, Peli2, Peli3, Perp, Pex26, Pgam5, Pgap1, Pgap6, Pgbd1, Pgbd5, Pgrmc2,
Phactr2, Phf11, Phf12, Phf14, Phf20l1, Phka1, Pi4k2a, Pigk, Pigz, Pik3c2a, Pik3c2b, Pik3r1, Pim1, Pim3, Pip4k2a, Pip4k2b, Pip5kl1, Pitpnc1, Pkn2, Pkp1, Plag1, Plcb1, Plcd4, Plekha2, Plekha8,
Plekhm3, Plod1, Pls1, Ccn3, Plxna2, Plxnb2, Pm20d2, Pml, Pnma2, Poglut3, Pold2, Pot1a, Pou2af3, Pou2f1, Pou2f2, Ppara, Ppargc1a, Ppl, Ppm1b, Ppm1e, Ppme1, Ppp1cb, Ppp1cc, Ppp1r2, Ppp1r3c,
Ppp1r9a, Ppp1r9b, Ppp2r1b, Prickle2, Prima1, Prkaa1, Prkacb, Prkar2a, Prkcb, Prlr, Prm1, Prps1, Prr14l, Prss23, Prtg, Psd3, Psmd7, Ptar1, Ptgfr, Ptgfrn, Ptgr3, Ptgs2, Ptpn11, Ptprr, Purb,
Pxmp4, Pxn, Tns1, Qki, Qrsl1, Rab11a, Rab17, Rab27b, Rab34, Rab36, Rab3b, Rab3il1, Rab40c, Rabep1, Rad51b, Rag1, Rai14, Ralgps1, Ranbp17, Rap1b, Rap2a, Rapgef3, Rapgef5, Raph1, Rasgrp1,
Rasl12, Rbbp4, Rbfox3, Rbm25, Rbm33, Rbms3, Rbsn, Rcor3, Rdh11, Rdh14, Reep3, Relt, Rer1, Rgl1, Rgma, Rgn, Rgs6, Rgs7bp, Rhot2, Riiad1, Rimkla, Rims1, Rint1, Riox2, Cck,
Rlim, Rnase6, Rnaseh2c, Rnf11, Rnf170, Rnf19a, Rnf224, Rnls, Rora, Rpl7l1, Rpp14, Rps6kb1, Rpusd1, Rreb1, Rrn3, Rsph4a, Rtkn2, Rtp1, Rundc3b, Runx1t1, Rybp, S100a11, S1pr1, Sall1, Sall3,
Samd12, Samd4, Sar1a, Sash3, Satb1, Satb2, Scai, Cd36, Scin, Scml2, Scn1a, Scn3b, Scn8a, Sdc2, Sdc3, Sdcbp, Sdhaf3, Sdhc, Sec14l2, Sec23b, Sec24c, Sel1l, Sele, Sema3e, Sema7a,
Senp1, Septin11, Septin3, Serbp1, Serpinb11, Sestd1, Setd7, Sftpb, Sgcb, Sgcd, Sgip1, Sh3bgrl, Sh3bp4, Sh3rf3, Sh3tc2, Shank2, Shb, Shc3, Shisa7, Shoc2, Shox2, Shroom4, Siae, Sike1, Sir2l1,
Six4, Ski, Slain1, Slc12a5, Slc12a8, Slc13a1, Slc16a2, Slc16a9, Slc18a2, Slc18b1, Rfc1, Slc22a23, Slc22a4, Slc24a2, Slc24a3, Slc25a23, Slc25a25, Slc25a40, Slc26a10, Slc26a7, Slc30a8, Slc34a1, Slc35b4, Slc35e2, SLC35E2B,
Slc35e4, Slc35f2, Slc35g1, Slc36a2, Slc38a1, Slc39a11, Slc39a8, Slc46a3, Slc4a4, Rft1, Slc6a14, Slc6a15, Slc6a3, Slc7a11, Slc7a14, Slc7a7, Slc7a8, Slc8a3, Slitrk2, Slitrk3, Slmap, Sln, Slu7, Smad5, Smarca1,
Smarca2, Smc5, Smc6, Smg1, Smr3a, SMR3B, Snai2, Snap91, Snrk, Snrpa1, Snx2, Snx21, Snx33, Soat2, Socs2, Socs5, Son, Sox11, Sp3, Spaca1, Spag17, Spart, Spata19, Sphkap, Spin1,
Spin4, Spock3, Spon1, Spopl, Spred1, Sprn, Spry1, Spryd7, Spty2d1, Srek1, Srsf12, Ssh1, Sstr1, SSX2, SSX2B, SSX5, St18, ST20-MTHFS, St3gal2, St6gal2, St6galnac2, St6galnac5, St8sia3, Stam, Stau2,
Stc1, Steap2, Stk10, Stk26, Stk38l, Stk4, Stn1, Stom, Stox1, Strbp, Strip2, Stt3a, Stx1b, Stx4a, Stx6, Stx7, Sumo1, Supt7l, Susd6, Syncrip, Syne2, Synj2bp, Synpo, Syt11, Syt15,
Syt7, Szrd1, Szt2, Tab3, Taf1, Tanc2, Taok1, Tardbp, TAS2R1, Tax1bp1, Tbc1d10c, Tbc1d22a, Tbc1d5, TCEAL4, Tcf24, Tcf4, Tcn2, Tenm1, Tent4b, Tesk1, Tet3, Tex15, Tfdp2, Tfrc, Tgfbr1,
Thbd, Thbs1, Thpo, Tiam2, Ticrr, Tifab, Tigd2, Timm50, Tk1, Tkfc, Tll1, Tmbim6, Tmc1, Tmcc1, Tmeff1, Tmem115, Tmem117, Tmem119, Tmem127, Tmem129, Tmem130, Tmem132b, Tmem132c, Tmem135, Tmem170b,
Tmem178, Tmem182, Tmem229a, Tmem236, Tmem255a, Tmem47, Tmem54, Tmem71, Tmem86a, Tmem92, Tmtc1, Tmtc2, Tnf, Tnfaip3, Tnfrsf19, Tnfsf15, Tnfsf18, Tnks, Tnnt2, Tnpo1, Tnrc6b, Tom1l1, Top2a, Lcp1, Tph2,
Tpm3, Traf3, Tram2, Trib1, Trim2, Trim33, Trim50, Trim59, Trim63, Trmt10b, Trmt9b, Trp53inp1, Trps1, Tsc22d2, Tsc22d3, Tshz2, Tsku, Tspyl1, Tspyl5, Tsr1, Ttc14, Ttc28, Ttc39b, Ttc9, Ttll1,
Ttpa, Tub, Tusc3, Twf1, Txk, Txlna, Txlnb, Tyw3, Uaca, Uba5, Ubap2l, Ube2g1, Ube2k, Ubl3, Ubr5, Ufm1, Ulk2, Unc13b, Unc5c, Ush2a, Uso1, Usp31, Usp32, Usp46, Usp51,
USP6, Usp7, Vamp4, Vangl1, Vapb, Vash2, Vav2, Vcan, Vcf1, Vcpip1, Vgll3, Vma12, Vma21, Vopp1, Vsnl1, Vstm4, Vwce, Wasf3, Wdr12, Wdr72, Wipf1, Wipf3, Wipi1, Wiz, Wnk1,
Wnk3, Wnt10a, Wnt2b, Wnt4, Wsb2, Xpr1, Xylt1, Yaf2, Yod1, Ypel1, Ywhah, Zbtb2, Zbtb5, Zbtb6, Zc3h12b, Zc3h12c, Zc3h12d, Zc3hav1, Zcchc14, Zdhhc20, Zdhhc23, Zdhhc3, Zfp24, Zfp28, Zfp280d,
Zfp281, Zfp322a, Zfp36l1, Zfp385b, Zfp445, Zfp473, Zfp516, Zfp518a, Zfp536, Zfp661, Zfp821, Zfyve16, Zfyve21, Zfyve26, Zhx3, Zic5, Zmiz1, Zmiz2, Zmpste24, ZNF184, ZNF275, ZNF449, ZNF566, ZNF581, ZNF674,
ZNF780B, ZNF831, ZNF853, ZNF862, Zpbp2, Zpld1, Zranb1, Zscan22, Zscan30, Zswim7
